integrin alphaD-beta2 complex
Homo sapiens, Gene Ontology annotations

An integrin complex that comprises one alphaD subunit and one beta2 subunit.

Identifier: GO:0034690
Synonyms: alphaD-beta2 integrin complex
Parent terms: is a integrin complex
Aspect: cellular component
Evidence codes: IDA direct assay

Genes annotated directly (2):
- ITGAD (integrin subunit alpha D): part of, IDA PMID:8777714
- ITGB2 (integrin subunit beta 2): part of, IDA PMID:8777714
